GO term: 6-phosphofructokinase complex
Species: Drosophila melanogaster
Database: Gene Ontology annotations
Description: A protein complex that possesses 6-phosphofructokinase activity; homodimeric, homooctameric, and allosteric homotetrameric forms are known.
Identifier: GO:0005945
Parent terms: is a transferase complex, transferring phosphorus-containing groups; part of cytosol
Aspect: cellular component
Evidence codes: IBA biological aspect of ancestor; IC inferred by curator

Genes annotated directly (1):
- Pfk (Phosphofructokinase): part of, IC PMID:7929140; IBA
